Relations of Homo sapiens TTLL6 in curated interaction databases, through Pathway Commons

TTLL6 interacts with APP (BioGRID) [PMID 21832049]; ATG16L1 (BioGRID) [PMID 29634390]; CRMP1 (BioGRID) [PMID 33961781]; CUL9 (BioGRID) [PMID 31343991]; DPYSL3 (BioGRID) [PMID 33961781]; DVL2 (BioGRID) [PMID 34299191]; KIF23 (BioGRID) [PMID 31586073]; MAPT (IntAct) [PMID 24065130]; MYH9 (IntAct/BioGRID) [PMID 26496610]; TBC1D16 (IntAct/BioGRID) [PMID 26496610]; TP53 (BioGRID) [PMID 32807901].